O-antigen iModulon
Salmonella enterica Typhimurium LT2, iModulonDB, dataset core

Category: Uncharacterized
Method: independent component analysis of an RNA expression compendium
Expression variance explained: 0.47%

Member genes:
- rfbP (STM2082): undecaprenol-phosphate galactosephosphotransferase, and [Cell wall/membrane/envelope biogenesis]
- rfbK (STM2083): phosphomannomutase [Carbohydrate transport and metabolism]
- rfbM (STM2084): mannose-1-phosphate guanylyltransferase [Cell wall/membrane/envelope biogenesis]
- rfbN (STM2085): rhamnosyl transferase [Function unknown]
- rfbU (STM2086): mannosyl transferase [Cell wall/membrane/envelope biogenesis]
- rfbV (STM2087): abequosyltransferase [Cell wall/membrane/envelope biogenesis]
